Gene list: Single kidney
Species: Homo sapiens
Database: Enrichr library DisGeNET
Set type: genes associated with a disease
Resource: https://www.disgenet.org

Genes (27):
- ANKLE2 (ankyrin repeat and LEM domain containing 2)
- ANOS1 (anosmin 1)
- ASPM (assembly factor for spindle microtubules)
- CDK5RAP2 (CDK5 regulatory subunit associated protein 2)
- CDK6 (cyclin dependent kinase 6)
- CEP135 (centrosomal protein 135)
- CEP152 (centrosomal protein 152)
- CEP63 (centrosomal protein 63)
- CIT (citron rho-interacting serine/threonine kinase)
- CPAP (centrosome assembly and centriole elongation protein)
- GATA3 (GATA binding protein 3)
- KIF14 (kinesin family member 14)
- KNL1 (kinetochore scaffold 1)
- MBTPS2 (membrane bound transcription factor peptidase, site 2)
- MCPH1 (microcephalin 1)
- MFSD2A (MFSD2 lysolipid transporter A, lysophospholipid)
- PHC1 (polyhomeotic homolog 1)
- PROKR2 (prokineticin receptor 2)
- PTPN11 (protein tyrosine phosphatase non-receptor type 11)
- PYCR2 (pyrroline-5-carboxylate reductase 2)
- SASS6 (SAS-6 centriolar assembly protein)
- SF3B4 (splicing factor 3b subunit 4)
- STIL (STIL centriolar assembly protein)
- TAF13 (TATA-box binding protein associated factor 13)
- TBX1 (T-box transcription factor 1)
- WDR62 (WD repeat domain 62)
- XRCC4 (X-ray repair cross complementing 4)
